AMP deaminase activity
Mus musculus, Gene Ontology annotations

Catalysis of the reaction: AMP + H2O = IMP + NH4+.

Identifier: GO:0003876
Synonyms: adenylate deaminase reaction
Parent terms: is a adenosine-phosphate deaminase activity
Aspect: molecular function
Evidence codes: IBA biological aspect of ancestor; IDA direct assay; IEA electronic annotation; IMP mutant phenotype; ISO sequence orthology; ISS sequence or structural similarity

Genes annotated directly (3):
- Ampd2 (adenosine monophosphate deaminase 2): enables, IMP (part of IMP salvage; has output IMP) PMID:22212473; IMP PMID:22212473; IMP PMID:23911318; IMP (occurs in heart) PMID:23911318; 5 more
- Ampd3 (adenosine monophosphate deaminase 3): enables, IMP (occurs in erythrocyte) PMID:23078545; IMP (occurs in heart) PMID:23078545; IMP (occurs in liver) PMID:23078545; IMP (occurs in metanephros) PMID:23078545; 16 more
- Ampd1 (adenosine monophosphate deaminase 1): enables, IMP (part of IMP salvage; has output IMP) PMID:27896074; IMP PMID:27896074; IEA; ISS; 2 more
